Parkinson's disease 1
Saccharomyces cerevisiae S288C, Alliance of Genome Resources disease annotations

A late onset Parkinson's disease that has material basis in mutation in the SNCA gene, which encodes alpha-synuclein, on chromosome 4q22.1.

Identifier: DOID:0060367
Synonyms: atypical Parkinson's disease; atypical Parkinson disease; autosomal dominant Parkinson's disease; autosomal dominant Parkinson's disease 1; autosomal dominant Parkinson's disease 1, Lewy body; autosomal dominant Parkinson disease
Parent terms: is a autosomal dominant disease; is a late onset Parkinson's disease
Evidence codes: IEA electronic annotation

Associated genes (1):
- AMD2 (putative amidase): implicated via orthology, IEA based on CG7900 (Dme)
